Organism: Homo sapiens
Source: DISEASES (Jensen lab), knowledge channel; confidence from 1 to 5

Genes annotated directly: confidence 5, MedlinePlus | confidence 4, UniProtKB-KW (8):
PYGL SLC37A4 GBE1 GAA AGL G6PC1 PYGM PFKM

Genes annotated directly: confidence 4, UniProtKB-KW (14):
- ALDOA (aldolase, fructose-bisphosphate A)
- ENO3 (enolase 3)
- EPM2A (EPM2A glucan phosphatase, laforin)
- GYG1 (glycogenin 1)
- GYS2 (glycogen synthase 2)
- LAMP2 (lysosome associated membrane protein 2)
- LDHA (lactate dehydrogenase A)
- PGAM2 (phosphoglycerate mutase 2)
- PGM1 (phosphoglucomutase 1)
- PHKA1 (phosphorylase kinase regulatory subunit alpha 1)
- PHKA2 (phosphorylase kinase regulatory subunit alpha 2)
- PHKB (phosphorylase kinase regulatory subunit beta)
- PHKG2 (phosphorylase kinase catalytic subunit gamma 2)
- PRKAG2 (protein kinase AMP-activated non-catalytic subunit gamma 2)

Term: glycogen metabolism disorder
A carbohydrate metabolism disorder that is characterized by abnormal accumulation or depletion of liver glycogen.
Identifier: DOID:0050728
Parent terms: is a carbohydrate metabolic disorder
Child terms with annotated genes: glycogen storage disease (22)
